Organism: Rattus norvegicus
Source: Rat Genome Database Pathway Ontology annotations
Evidence codes: ISO sequence orthology

Genes annotated directly: ISO from SMPDB (59):
Abcc8, Abcc9, Adrb1, Agtr1a, Atp1a1, Atp1a2, Atp1a3, Atp1a4, Atp1b1, Atp1b2, Atp1b3, Atp1b4, Atp2a2, Cacna1c, Cacna1g, Cacna1h, Cacna2d2, Cacnb1, Calm1, Chrm2, Dlg1, Fxyd2, Hcn4, Itpr1, Kcna5,
Kcnd3, Kcne1, Kcne2, Kcnh2, Kcnip2, Kcnj11, Kcnj2, Kcnj3, Kcnj4, Kcnj5, Kcnj8, Kcnk1, Kcnq1, Mylk, Plcb1, Pln, Prkaca, Prkar1a, Ryr2, Scn5a, Slc8a1, Snta1, Sntb1, Sntb2, Tnnc1,
Tnnc2, Tnni1, Tnni2, Tnni3, Tnnt1, Tnnt2, Tnnt3, Tpm1, Tpm2

Pathway: nisoldipine pharmacodynamics pathway
The pathway of nisoldipine-target interaction and of the biochemical or physiological responses to drug. Genetic variations can cause differences in the response of the organism to the drug.
Identifier: PW:0001902
Parent terms: is a nisoldipine drug pathway
